# ibuprofen

Organism: Homo sapiens
Source: DSigDB
Evidence: Therapeutic Target Database

Inhibitor (4):
CXCL8, CXCR1, CXCR2, PTGS2

Drug s (1):
PTGS2
